Compounds and their targets, DGIdb
Organism: Homo sapiens
Each line gives the genes, then the name.

BRD4 (TTD) -> PMID26924192-Compound-25
BRD4 (TTD); BRD3 (TTD); BRD2 (TTD) -> ABBV-744
BRD4 (TTD); MAPK7 (TTD) -> PMID26924192-Compound-33
BRD4 (TTD); MAPK7 (TTD) -> PMID26924192-Compound-30
BRD4 (TTD); MAPK7 (TTD) -> PMID26924192-Compound-32
BRD4 (inhibitor; GuideToPharmacology) -> XD1
BRD4 (inhibitor; GuideToPharmacology) -> MZ1
BRD4 (inhibitor; GuideToPharmacology) -> NHWD-870
BRD4 (inhibitor; GuideToPharmacology) -> CPI-203
BRD4 (inhibitor; GuideToPharmacology) -> MS436
BRD4 (inhibitor; GuideToPharmacology) -> COMPOUND 7D [PMID: 25703523]
BRD4 (inhibitor; GuideToPharmacology) -> COMPOUND 9 [PMID: 23517011]
BRD4 (inhibitor; GuideToPharmacology) -> N-METHYL-2-PYRROLIDONE
BRD4 (inhibitor; GuideToPharmacology) -> COMPOUND 11H [PMID: 29808961]
BRD4 (inhibitor; GuideToPharmacology) -> ISOXAZOLE AZEPINE COMPOUND 3
BRD4 (inhibitor; GuideToPharmacology) -> DBET6
BRD4 (inhibitor; GuideToPharmacology) -> COMPOUND 15 [HAY ET AL., 2013]
BRD4 (inhibitor; GuideToPharmacology) -> PFI-1
BRD4 (inhibitor; GuideToPharmacology) -> I-BET282
BRD4 (inhibitor; GuideToPharmacology) -> BZT-7
BRD4 (inhibitor; GuideToPharmacology); BRD2 (inhibitor; GuideToPharmacology) -> COMPOUND 4D [PMID: 21851057]
BRD4 (inhibitor; GuideToPharmacology); BRPF1 (GuideToPharmacology) -> COMPOUND 2 [PMID: 25408830]
BRD4 (inhibitor; GuideToPharmacology); BRPF1 (GuideToPharmacology) -> COMPOUND 3 [PMID: 25408830]
BRD4 (inhibitor; GuideToPharmacology); BRPF1 (GuideToPharmacology) -> COMPOUND 1 [PMID: 25408830]
BRD4 (inhibitor; GuideToPharmacology); PLK1 (inhibitor; GuideToPharmacology) -> XY-06-007
BRD4 (inhibitor; GuideToPharmacology); PLK1 (inhibitor; GuideToPharmacology) -> DUAL BRD4/PLK1 INHIBITOR 23
BRD4 (inhibitor; GuideToPharmacology, TTD); DNER (TTD); BRDT (inhibitor; GuideToPharmacology, TTD) -> (+)-JQ1
BRD7 (inhibitor; GuideToPharmacology); BRD9 (inhibitor; GuideToPharmacology) -> BI-9564
BRD7 (inhibitor; GuideToPharmacology); BRD9 (inhibitor; GuideToPharmacology) -> TP-472
BRD7 (inhibitor; GuideToPharmacology); BRD9 (inhibitor; GuideToPharmacology) -> LP99
BRD9 (GuideToPharmacology) -> DBRD9-A
BRD9 (GuideToPharmacology); CRBN (GuideToPharmacology) -> DBRD9
BRD9 (inhibitor; GuideToPharmacology) -> I-BRD9
BRD9 (inhibitor; GuideToPharmacology) -> BI-7273
BRDT (inhibitor; GuideToPharmacology); BRD2 (inhibitor; GuideToPharmacology); BRD4 (inhibitor; GuideToPharmacology) -> GSK852
BRPF1 (GuideToPharmacology) -> PFI-4
BRPF1 (GuideToPharmacology); BRPF3 (GuideToPharmacology); BRD1 (inhibitor; GuideToPharmacology) -> NI-57
BRPF3 (GuideToPharmacology); BRPF1 (GuideToPharmacology) -> OF-1
BRS3 (agonist; GuideToPharmacology) -> COMPOUND 8A [PMID: 24900283]
BRS3 (agonist; GuideToPharmacology) -> COMPOUND 9G [PMID: 24412111]
